# EJ_cell

Organism: Homo sapiens
Source: Enrichr library Jensen TISSUES
Set type: genes or proteins expressed in a tissue or cell type
Resource: http://tissues.jensenlab.org/

Genes (11):
- MORF4L2 (mortality factor 4 like 2)
- MAGEH1 (MAGE family member H1)
- HRAS (HRas proto-oncogene, GTPase)
- IFI16 (interferon gamma inducible protein 16)
- AKTIP (AKT interacting protein)
- UPK2 (uroplakin 2)
- MTRNR2L5 (MT-RNR2 like 5 (pseudogene))
- HSA-MIR-1180-5P
- LRIG3 (leucine rich repeats and immunoglobulin like domains 3)
- GALNT1 (polypeptide N-acetylgalactosaminyltransferase 1)
- MIR892B (microRNA 892b)
